GO term: methionyl-tRNA formyltransferase activity
Species: Candida albicans SC5314
Database: Gene Ontology annotations
Description: Catalysis of the reaction: 10-formyltetrahydrofolate + L-methionyl-tRNA + H2O = tetrahydrofolate + N-formylmethionyl-tRNA.
Identifier: GO:0004479
Parent terms: is a hydroxymethyl-, formyl- and related transferase activity; is a catalytic activity, acting on a tRNA
Aspect: molecular function
Evidence codes: IBA biological aspect of ancestor

Genes annotated directly (1):
- FMT1 (methionyl-tRNA formyltransferase): enables, IBA
